Kinase: LIMK1 (LIM domain kinase 1)
Organism: Homo sapiens
Source: PTMsigDB
Category: kinase substrate sites from in vitro kinase-to-phosphosite screens

Substrates and sites (35):
- ALDOA (aldolase, fructose-bisphosphate A): S346
- CCT6A (chaperonin containing TCP1 subunit 6A): S246; Y250
- CHERP (calcium homeostasis endoplasmic reticulum protein): S815
- CNOT12 (CCR4-NOT transcription complex subunit 12): S1331
- COPA (coat protein complex I subunit alpha): Y579
- CTH (cystathionine gamma-lyase): Y60
- EGFR (epidermal growth factor receptor): S1042; S1045
- EIF3C (eukaryotic translation initiation factor 3 subunit C): Y148
- ENO1 (enolase 1): S419
- FLNA (filamin A): S1081; Y2371
- FUBP1 (far upstream element binding protein 1): S52
- H7BZJ3: S1
- HNRNPA2B1 (heterogeneous nuclear ribonucleoprotein A2/B1): S341; S344
- HNRNPL (heterogeneous nuclear ribonucleoprotein L): S298
- HNRNPU (heterogeneous nuclear ribonucleoprotein U): Y783
- HSP90B1 (heat shock protein 90 beta family member 1): S439
- HSPA8 (heat shock protein family A (Hsp70) member 8): S329
- HSPE1 (heat shock protein family E (Hsp10) member 1): Y76
- IMPDH2 (inosine monophosphate dehydrogenase 2): S505; S508
- LIMK1 (LIM domain kinase 1): S264; S268; S273; S276
- LRPAP1 (LDL receptor related protein associated protein 1): Y246
- NME1 (NME/NM23 nucleoside diphosphate kinase 1): S120
- PDCD6IP (programmed cell death 6 interacting protein): Y223
- PLPBP (pyridoxal phosphate binding protein): S244
- PSMB5 (proteasome 20S subunit beta 5): Y125
- PSME1 (proteasome activator subunit 1): S31
- RBM3 (RNA binding motif protein 3): Y127
- RPL27A (ribosomal protein L27a): S106
- RPL7 (ribosomal protein L7): Y82
- SRPK1 (SRSF protein kinase 1): S35
- STIP1 (stress induced phosphoprotein 1): S42
- TBCB (tubulin folding cofactor B): Y82
- TIMM13 (translocase of inner mitochondrial membrane 13): S7
- TKT (transketolase): S190
- VCL (vinculin): S820
